microRNA set: alcohol dehydrogenase (NAD+) activity (GO:0004022)
Species: Homo sapiens
Database: miEAA, GO Annotations indirect mature

microRNAs (18):
hsa-miR-1265, hsa-miR-1286, hsa-miR-132-3p, hsa-miR-143-5p, hsa-miR-335-5p, hsa-miR-3665, hsa-miR-376c-3p, hsa-miR-3944-5p, hsa-miR-4464, hsa-miR-4666a-5p, hsa-miR-4722-5p, hsa-miR-4748, hsa-miR-4764-5p, hsa-miR-5087, hsa-miR-657, hsa-miR-6841-5p, hsa-miR-8068, hsa-miR-873-5p
